Organism: Danio rerio
Source: FishEnrichr library GO Biological Process 2018
Set type: genes annotated to a Gene Ontology biological process

Genes (10):
si:dkey-197j19, wasa, wasb, wasla, waslb, wipf1a, wipf1b, wipf2a, wipf2b, wipf3

Set: positive regulation of actin nucleation (GO:0051127)
